Organism: Homo sapiens
Source: ChEA3, Enrichr query co-occurrence library
Content: the 300 genes that most often appear with the factor in gene lists submitted for enrichment analysis

Co-occurring genes (299):
PTP4A3, AURKB, SGK3, HOOK1, ANK1, VSIG2, HOOK2, FZD9, MOCOS, FMO4, LHFPL3, LOXL2, IRX3, LPL, DLEC1, SLC6A2, FANCA, ESRRG, CXCL10, BHLHE40, COL14A1, LPAR1, FOS, NCOA3, KLF4,
ENPP2, CELSR1, NPTX2, PDK4, CHEK2, CXXC1, TINAGL1, SERPINB8, ILDR2, S100G, NPPC, ATF3, IRX5, SLC16A9, SHISA2, LHX6, GDF15, CEBPA, USP2, GATM, NOL3, ALPL, CDKN1C, ELOVL7, SLC38A4,
NDRG1, PPL, KCNK5, DDR2, MAOB, ADGRV1, EGR1, PMAIP1, PITX2, PCDHB16, PAPSS2, PXDN, SCIN, LGALSL, ALDH1A3, KIF1A, PIPOX, IRX2, DLGAP1, CYP26A1, LIFR, GPNMB, FMO1, LEPR, MT2A,
SGK1, AVPR1A, LAMC2, HECA, EN2, CXCL12, NTRK2, PRPH, PLPPR3, INSM1, DPYSL5, PROM1, OASL, WIPF3, CYP2S1, TEX15, SLC7A2, MMP25, POLR2D, EGR2, VDR, INHBB, ANO1, LGALS12, FADS1,
GATA3, FABP5P1, PCSK9, PCP4L1, FRZB, DAB1, ZIC5, SEMA6B, TOX, RBM47, COL12A1, CSPG5, CCL2, NR4A1, PPM1J, MLF2, IRF8, SYT13, CACNA1A, POU4F1, CACNA1B, GPR160, SHOX2, CRYAB, CLDN10,
HES6, PAX6, PDGFRA, FAM110C, ROBO1, PDE10A, LIPG, CD74, SLC15A3, LRIG1, CHST8, LGR6, COLEC11, MLXIPL, MET, NT5E, ANKRD33B, SERPINE2, RGS16, CA2, DPP6, DDX60, WNK2, CADPS2, SALL1,
FAM81A, CHRDL1, RCAN2, MAL2, SYT6, TMEM125, SNTG2, CHDH, SLC7A8, PAEP, MME, NGFR, TNC, CUX2, COL4A2, BMPER, LINGO1, POPDC1, ADCY1, FLT4, GPX3, COL1A1, CMPK2, FOXQ1, TPD52,
LPAR3, ESRP1, SOD3, TAC1, PPM1E, NEFH, IFIT1, GBX2, MRTFA, FOSB, OLFM2, EDNRB, GHR, GADD45B, SLCO5A1, ECEL1, B3GALT1, RUNDC3B, SLC4A4, CTSC, SFRP1, STC2, OSER1, CCBE1, BMP2,
PRDM14, SLC27A2, CDKN2B, GPAT3, TRPV4, STEAP2, SNCB, FST, CLDN1, ITPR3, TFAP2A, EFNA2, SUSD4, SOX17, AUTS2, LGALS13, LGALS3BP, PLEKHH1, LGALS3, CCN2, LHX2, NPNT, FRAS1, MSX1, PDZRN3,
KBTBD11, TMEM47, ELOVL2, C3, CYP1B1, RORB, NGEF, GRIK3, NIPAL1, HOMER2, PKN1, CDH15, COL5A3, SOCS2, NTN1, ULBP1, CDK18, NR4A2, BDNF, CP, RASGEF1A, APOE, AKR1B1, TAFA2, MAPT,
GNG4, PLA2G7, QPCT, ADRB2, SATB2, ENPEP, KLHL13, FOXA1, GADD45G, EGR3, SMIM29, ENPP5, MYO5B, GLDC, PDPK1, IGFBP5, PRNP, PENK, HPSE, ADM, COMP, NCAM1, UNC5B, C1QTNF1, EBF2,
EPSTI1, ZIC2, IGFBP4, MFSD2A, TMEFF2, SLC45A3, LHX9, SULF2, RRAGD, RARRES2, SHANK2, ATP1A3, ITGB4, IRX1, PCDH17, EPCAM, CDKN1A, LRP2, DPP4, CHAC1, THBD, COL27A1, ENHO, FOXD3

Transcription factor: TCF24 (transcription factor 24)
